Organism: Homo sapiens
Source: Enrichr library BioPlex 2017
Set type: proteins that physically interact with the named protein or belong to its complex
Resource: http://bioplex.hms.harvard.edu/

Genes (16):
- CCT2 (chaperonin containing TCP1 subunit 2)
- CCT3 (chaperonin containing TCP1 subunit 3)
- CCT4 (chaperonin containing TCP1 subunit 4)
- CCT5 (chaperonin containing TCP1 subunit 5)
- CCT6A (chaperonin containing TCP1 subunit 6A)
- CCT6B (chaperonin containing TCP1 subunit 6B)
- CCT7 (chaperonin containing TCP1 subunit 7)
- CCT8 (chaperonin containing TCP1 subunit 8)
- LONP1 (lon peptidase 1, mitochondrial)
- NUDCD3 (NudC domain containing 3)
- PDCL (phosducin like)
- PEX7 (peroxisomal biogenesis factor 7)
- PPP2CA (protein phosphatase 2 catalytic subunit alpha)
- PSME3 (proteasome activator subunit 3)
- TCP1 (t-complex 1)
- TXNDC9 (thioredoxin domain containing 9)

Gene set: KLHDC8A
